Lymphoproliferative disorders
Homo sapiens, miEAA, MNDR precursor

microRNAs (416):
hsa-mir-575, hsa-mir-614, hsa-mir-619, hsa-mir-660, hsa-mir-744, hsa-mir-132, hsa-mir-652, hsa-mir-766, hsa-mir-31, hsa-mir-589, hsa-mir-1228, hsa-mir-449a, hsa-mir-378f, hsa-mir-382, hsa-let-7b, hsa-mir-490, hsa-mir-3186, hsa-mir-557, hsa-mir-302e, hsa-mir-552, hsa-mir-223, hsa-mir-208a, hsa-mir-497, hsa-mir-374a, hsa-mir-202,
hsa-mir-933, hsa-mir-378h, hsa-mir-187, hsa-mir-323a, hsa-mir-616, hsa-mir-217, hsa-mir-301a, hsa-mir-598, hsa-mir-627, hsa-mir-2110, hsa-mir-873, hsa-mir-1915, hsa-mir-143, hsa-mir-93, hsa-mir-298, hsa-mir-505, hsa-mir-654, hsa-mir-371a, hsa-mir-885, hsa-mir-300, hsa-mir-663b, hsa-mir-369, hsa-mir-212, hsa-mir-96, hsa-mir-200b,
hsa-mir-377, hsa-mir-641, hsa-mir-544b, hsa-mir-650, hsa-mir-99a, hsa-mir-127, hsa-mir-147b, hsa-mir-584, hsa-mir-20a, hsa-mir-325, hsa-mir-192, hsa-mir-185, hsa-mir-1202, hsa-mir-367, hsa-mir-365a, hsa-mir-33b, hsa-mir-15a, hsa-mir-135b, hsa-mir-146a, hsa-mir-583, hsa-mir-150, hsa-mir-425, hsa-mir-1305, hsa-mir-3148, hsa-mir-297,
hsa-mir-944, hsa-mir-221, hsa-let-7e, hsa-mir-1258, hsa-mir-375, hsa-mir-29c, hsa-mir-432, hsa-mir-330, hsa-mir-1249, hsa-mir-571, hsa-mir-522, hsa-mir-668, hsa-mir-671, hsa-mir-107, hsa-mir-518b, hsa-mir-133b, hsa-mir-130b, hsa-mir-376c, hsa-mir-27b, hsa-mir-146b, hsa-mir-449b, hsa-mir-200c, hsa-mir-647, hsa-mir-487b, hsa-mir-524,
hsa-mir-136, hsa-mir-433, hsa-mir-106a, hsa-mir-16-1, hsa-let-7c, hsa-mir-211, hsa-mir-659, hsa-mir-661, hsa-mir-130a, hsa-mir-122, hsa-mir-1179, hsa-mir-3163, hsa-mir-630, hsa-mir-1273c, hsa-mir-205, hsa-mir-195, hsa-mir-197, hsa-mir-34b, hsa-mir-596, hsa-mir-492, hsa-mir-224, hsa-mir-1286, hsa-mir-1229, hsa-mir-4257, hsa-mir-222,
hsa-mir-636, hsa-mir-379, hsa-mir-149, hsa-mir-190b, hsa-mir-595, hsa-mir-182, hsa-mir-485, hsa-mir-551a, hsa-mir-520e, hsa-mir-155, hsa-mir-378e, hsa-mir-1296, hsa-mir-544a, hsa-mir-154, hsa-mir-506, hsa-mir-602, hsa-mir-3940, hsa-mir-142, hsa-mir-15b, hsa-mir-362, hsa-mir-593, hsa-mir-302f, hsa-mir-1247, hsa-mir-502, hsa-mir-628,
hsa-mir-148a, hsa-mir-423, hsa-mir-532, hsa-mir-139, hsa-mir-27a, hsa-mir-1231, hsa-mir-92b, hsa-mir-605, hsa-mir-378a, hsa-mir-648, hsa-mir-1299, hsa-mir-520c, hsa-mir-1471, hsa-mir-610, hsa-mir-513c, hsa-mir-489, hsa-mir-339, hsa-mir-378g, hsa-mir-18a, hsa-mir-504, hsa-let-7g, hsa-mir-663a, hsa-mir-582, hsa-mir-503, hsa-mir-523,
hsa-mir-378i, hsa-mir-190a, hsa-mir-637, hsa-mir-452, hsa-mir-601, hsa-mir-10a, hsa-mir-874, hsa-mir-384, hsa-mir-147a, hsa-mir-655, hsa-mir-488, hsa-mir-517a, hsa-mir-935, hsa-mir-718, hsa-mir-548c, hsa-mir-134, hsa-mir-2355, hsa-mir-210, hsa-mir-95, hsa-mir-331, hsa-mir-498, hsa-mir-324, hsa-mir-1224, hsa-mir-519b, hsa-mir-520g,
hsa-mir-629, hsa-mir-99b, hsa-let-7d, hsa-mir-148b, hsa-mir-600, hsa-mir-30e, hsa-mir-33a, hsa-mir-23a, hsa-mir-370, hsa-mir-151b, hsa-mir-378c, hsa-mir-574, hsa-mir-592, hsa-mir-495, hsa-mir-374b, hsa-mir-181d, hsa-mir-501, hsa-mir-302d, hsa-mir-1256, hsa-mir-1183, hsa-mir-204, hsa-mir-338, hsa-mir-1181, hsa-mir-449c, hsa-mir-608,
hsa-mir-590, hsa-mir-28, hsa-mir-381, hsa-mir-517c, hsa-let-7i, hsa-mir-640, hsa-mir-1301, hsa-mir-1266, hsa-mir-216b, hsa-mir-193b, hsa-mir-657, hsa-mir-216a, hsa-mir-545, hsa-mir-519d, hsa-mir-922, hsa-mir-938, hsa-mir-18b, hsa-mir-365b, hsa-mir-151a, hsa-mir-1260a, hsa-mir-337, hsa-mir-675, hsa-mir-422a, hsa-mir-335, hsa-mir-191,
hsa-mir-140, hsa-mir-100, hsa-mir-642a, hsa-mir-1322, hsa-mir-3196, hsa-mir-196b, hsa-mir-591, hsa-mir-378b, hsa-mir-450b, hsa-mir-19a, hsa-mir-561, hsa-mir-302a, hsa-mir-451a, hsa-mir-1207, hsa-mir-424, hsa-mir-760, hsa-mir-26b, hsa-mir-30d, hsa-mir-511, hsa-mir-34c, hsa-mir-500b, hsa-mir-507, hsa-mir-638, hsa-mir-372, hsa-mir-662,
hsa-mir-361, hsa-mir-612, hsa-mir-520d, hsa-mir-527, hsa-mir-758, hsa-mir-493, hsa-mir-491, hsa-mir-642b, hsa-mir-539, hsa-mir-429, hsa-mir-622, hsa-mir-518c, hsa-mir-499b, hsa-mir-767, hsa-mir-431, hsa-mir-942, hsa-mir-30b, hsa-mir-1293, hsa-mir-577, hsa-mir-570, hsa-mir-625, hsa-mir-2861, hsa-mir-454, hsa-mir-98, hsa-mir-106b,
hsa-mir-518e, hsa-mir-519e, hsa-mir-152, hsa-mir-567, hsa-mir-410, hsa-mir-20b, hsa-mir-1234, hsa-mir-1180, hsa-mir-520h, hsa-mir-411, hsa-mir-611, hsa-mir-542, hsa-mir-455, hsa-mir-633, hsa-mir-599, hsa-mir-30a, hsa-mir-199b, hsa-mir-520a, hsa-mir-1909, hsa-mir-520f, hsa-mir-3151, hsa-mir-769, hsa-mir-520b, hsa-mir-1245b, hsa-mir-658,
hsa-mir-513b, hsa-mir-711, hsa-mir-548b, hsa-mir-409, hsa-mir-564, hsa-mir-1246, hsa-mir-342, hsa-mir-500a, hsa-mir-4306, hsa-mir-448, hsa-mir-145, hsa-mir-499a, hsa-mir-525, hsa-mir-320e, hsa-mir-1323, hsa-mir-16-2, hsa-mir-1236, hsa-mir-518f, hsa-mir-621, hsa-mir-34a, hsa-mir-198, hsa-mir-320a, hsa-mir-215, hsa-mir-603, hsa-mir-376b,
hsa-mir-617, hsa-mir-615, hsa-mir-183, hsa-mir-635, hsa-mir-373, hsa-mir-22, hsa-mir-302b, hsa-mir-141, hsa-mir-569, hsa-mir-29a, hsa-mir-193a, hsa-mir-200a, hsa-mir-632, hsa-mir-483, hsa-mir-345, hsa-mir-572, hsa-mir-299, hsa-mir-181c, hsa-mir-25, hsa-mir-494, hsa-mir-484, hsa-mir-32, hsa-mir-323b, hsa-mir-1245a, hsa-mir-17,
hsa-mir-765, hsa-mir-487a, hsa-mir-137, hsa-mir-1287, hsa-mir-363, hsa-mir-214, hsa-mir-1227, hsa-mir-421, hsa-mir-708, hsa-mir-188, hsa-mir-383, hsa-mir-1303, hsa-mir-21, hsa-mir-1469, hsa-mir-296, hsa-mir-519c, hsa-mir-1290, hsa-mir-10b, hsa-mir-526b, hsa-mir-340, hsa-mir-328, hsa-mir-646, hsa-mir-186, hsa-mir-346, hsa-mir-301b,
hsa-mir-1297, hsa-mir-126, hsa-mir-1827, hsa-mir-508, hsa-mir-144, hsa-mir-624, hsa-mir-451b, hsa-mir-208b, hsa-mir-184, hsa-mir-125a, hsa-mir-302c, hsa-mir-23b, hsa-mir-326, hsa-mir-1275, hsa-mir-1271, hsa-mir-510
